# dibasic protein processing

Organism: Rattus norvegicus
Source: Gene Ontology annotations
Aspect: biological process
Evidence codes: ISO sequence orthology

Any protein processing achieved by the cleavage of a peptide bond after two basic amino acids within a protein.

Genes annotated directly (1):
- Furin (furin (paired basic amino acid cleaving enzyme)): involved in, ISO

Identifier: GO:0090472
Parent terms: is a protein processing
